# BL2546 (CTCF)

Organism: Homo sapiens
Source: Harmonizome dataset NURSA Protein Complexes
Set type: protein complex
Association: protein-protein complex associations by identification of protein in complex recovered using IP-MS
Measurement: protein complex by immuno-precipitation followed by mass spectrometry

Genes (259):
PPP1CB, CNOT12, DIDO1, HSPA1A, MOB1A, TUBB, CCT4, ALDOA, TGIF1, RBMXL1, DDIT4, EIF4G1, ADAMTS15, PDS5A, PPIB, YY1, RFC5, NUP155, GTF3C1, RPS27A, PRDX1, NIBAN2, PCBP2, SET, CCT7,
HSPA1B, YWHAB, TAF10, DDX39A, HSPB1, SYNCRIP, CNOT11, ACTB, RRM2, PIAS4, DUSP9, COPZ1, ORC6, SNRPD3, EIF3K, CNOT7, PCMT1, GATAD2A, GIGYF2, CLASP1, HDAC1, FEN1, PRDX2, TUBA4A, MAGED2,
HCFC1, RPA2, WAPL, CNOT1, UBA5, NSUN4, NACC1, POLR1F, NUP133, HSP90AA1, RBBP7, PDCD10, SMC2, EIF4A3, HDLBP, PTBP1, RAN, PRDX6, DNM1L, CNOT9, CDC42EP4, POLR1E, DDX19A, WRNIP1, TOP2B,
RPRD2, ACTL6A, DDX21, HNRNPA1, GTF2I, LMNA, POLR1C, MAP2K2, DCD, NDRG1, RBBP4, TAF9, HDAC2, HNRNPK, RFC4, KIF11, UCHL5, RPS4X, CEP170, TRIP13, SMC1A, RUVBL2, NSD3, POLD2, MBD2,
ORC4, NPM1, SMARCE1, SMC3, AASDH, RAD50, PCMTD1, RACGAP1, CTTN, EEF1A2, HNRNPH2, PARP1, H2AC8, CBX8, TUBB4B, KIFC1, SEPTIN2, RUVBL1, SMARCA5, NDRG3, SERPINA12, POLR3D, EHMT1, CCT3, HNRNPF,
CCT2, HSP90B1, IQGAP1, RPS19BP1, RIF1, EIF3F, RPLP0, KIF22, MAD1L1, PCBP1, SNRPE, SP1, HAPLN4, MSH6, DDX17, YWHAQ, LDHA, GCN1, RFC3, PBRM1, SEPTIN10, LAS1L, YWHAG, GAPDH, CHTF18,
DDX46, HNRNPD, HSPA1L, RFC2, RCOR1, NR2F6, TUBA3E, TMPO, KPNA2, TRUB1, PAGR1, TUBAL3, TFPT, SPR, DNTTIP1, PPIA, LRRC8B, RBM39, SYMPK, KIF23, SMARCC2, ZNF728, WDR5, EIF4A2, CBX3,
DDX5, PLIN3, CKAP5, ANLN, ATXN10, HLTF, CLASP2, CFL1, DNM2, NSUN5, OBSCN, ILF2, PSMD5, MAP2K1, ELAVL1, RANGAP1, BUB3, DSP, NUP43, AKAP8L, MTA2, SKP1, TOP2A, PIK3CA, RCN1,
RPS3, PNO1, SCAF8, PSMB1, ARHGAP1, NUDC, ACTC1, HSP90AB1, DDX3Y, TARDBP, HSPA8, GTF3C5, PRC1, AHSA1, VPS52, CCT8, EEF1A1, EHD1, BHLHE40, PSME3, ENO1, EIF2S1, API5, HAT1, HNRNPLL,
U2AF1, ZMYM1, MATR3, ECT2, ACTR5, TICRR, EFHD2, TUBA1B, POU2F3, NUMA1, EEF1G, DNAJA1, NELFA, SMARCC1, YWHAE, PIAS2, PHGDH, DDX56, BYSL, HSPA5, HELLS, TUBB6, POLDIP3, UBAP2L, XPO1,
BCL7C, BLM, TUBA1C, TPR, HNRNPU, RFC1, HNRNPM, ELOC, EIF4A1
